protein disulfide isomerase activity
Bos taurus, Gene Ontology annotations

Catalysis of the rearrangement of both intrachain and interchain disulfide bonds in proteins.

Identifier: GO:0003756
Synonyms: disulphide bond formation; protein disulfide-isomerase; protein disulphide isomerase activity; protein thiol-disulfide exchange; protein thiol-disulphide exchange
Parent terms: is a intramolecular oxidoreductase activity, transposing S-S bonds; is a catalytic activity, acting on a protein
Aspect: molecular function
Evidence codes: IBA biological aspect of ancestor; IEA electronic annotation; ISS sequence or structural similarity

Genes annotated directly (9):
- PDIA3 (protein disulfide isomerase family A member 3): enables, IEA; ISS; IBA
- TXNDC5 (thioredoxin domain containing 5): enables, IEA; IBA
- TMX1 (thioredoxin related transmembrane protein 1): enables, IEA; ISS
- P4HB (prolyl 4-hydroxylase subunit beta): enables, IEA; IBA; ISS
- PDIA5 (protein disulfide isomerase family A member 5): enables, IEA; IBA
- CRELD2 (cysteine rich with EGF like domains 2): enables, IEA; ISS
- CRELD1 (cysteine rich with EGF like domains 1): enables, IEA; ISS
- ERP44 (endoplasmic reticulum protein 44): enables, IBA
- PDIA4 (protein disulfide isomerase family A member 4): enables, IEA; IBA; ISS

Genes annotated directly: enables, IEA (7):
GPX8, QSOX1, A0A3Q1MRD2, GPX7, TMX3, PDILT, PDIA6

Shown not to apply (1):
- ERP27 (endoplasmic reticulum protein 27): enables, IBA
